# ptosis

Organism: Homo sapiens
Source: Harmonizome dataset GeneRIF Biological Term Annotations
Set type: biological term
Association: gene-biological term associations from literature-supported statements describing functions of genes
Measurement: association by literature curation

An eye disease characterized by the drooping or falling of the upper or lower eyelid. (Human Disease Ontology, DOID_0060260)

Genes (16):
- ZFHX4 (zinc finger homeobox 4)
- TWIST1 (twist family bHLH transcription factor 1)
- TUBB3 (tubulin beta 3 class III)
- FOXL2 (forkhead box L2)
- LARS1 (leucyl-tRNA synthetase 1)
- ECEL1 (endothelin converting enzyme like 1)
- POLG (DNA polymerase gamma, catalytic subunit)
- TWNK (twinkle mtDNA helicase)
- FOXC2 (forkhead box C2)
- OPA1 (OPA1 mitochondrial dynamin like GTPase)
- PABPN1 (poly(A) binding protein nuclear 1)
- COLQ (collagen like tail subunit of asymmetric acetylcholinesterase)
- RYR1 (ryanodine receptor 1)
- KIF21A (kinesin family member 21A)
- FGFR3 (fibroblast growth factor receptor 3)
- PISRT1 (PISRT1 lncRNA)
